Set: CAMTA2 human tf ARCHS4 coexpression
Species: Homo sapiens
Database: Enrichr library ARCHS4 TFs Coexp
Set type: genes whose expression correlates most with the named gene across public RNA-seq samples
Resource: http://amp.pharm.mssm.edu/archs4

Genes (299):
ABCA2, ABHD8, ABR, AC255361.1, ACAP3, ADAM11, ADAP1, ADD1, ADGRB2, ADORA1, AGAP2, AGAP3, AIFM3, AJM1, AK5, ANAPC2, ANKRD24, AP2A1, ARAP1, ARHGDIA, ARHGEF11, ARHGEF25, ASPNAT, ATN1, ATP13A2,
ATP1A3, ATP2B2, ATP2B3, ATXN2L, ATXN7L3, BCL2L2, BRSK1, BSN, BTBD2, CA11, CABP1, CACNA1I, CADM3, CALCOCO1, CALM3, CAMK2A, CAMK2B, CAMKK1, CAMKK2, CARNS1, CASKIN1, CBX7, CEND1, CHD5, CHRM1,
CIC, CLASRP, CLIP3, CLSTN1, CLSTN3, CNTNAP1, CPLX1, CPLX2, CRTC1, CSNK1G2, CTIF, DAB2IP, DCTN1, DDN, DENND4B, DGKZ, DIRAS2, DLG4, DMTN, DNAJB2, DNAJC5, DNM1, DNM2, EFHD2, EVI5L,
FAIM2, FAM131B, FAM163B, FAM219A, FBRS, FBXO41, FBXW5, FMNL1, GABARAPL1, GABBR1, GABRD, GAK, GAS7, GDI1, GIT1, GNAO1, GRIN1, GRIN2C, GRINA, GRK2, GSK3A, HCN2, HDAC11, HDAC5, HPCA,
HPCAL4, IDS, IGSF8, IQSEC1, IQSEC2, IQSEC3, ITPK1, JPH3, KCNAB2, KCNC3, KCNH3, KCNJ4, KCNJ9, KCNQ2, KCNT1, KCTD2, KIAA0513, KIF1A, KIF5A, KIFC2, KLC2, KLF13, KMT2B, KNDC1, LENG8,
LGI3, LMTK1, LMTK3, LRCH4, LYNX1, MADD, MAN2A2, MAP1A, MAP3K10, MAP7D1, MAPK3, MAPK8IP1, MAPK8IP2, MAPRE3, MED15, MEF2D, MINK1, MLLT6, MPRIP, MTSS2, MTURN, NACC2, NCDN, NCS1, NDRG2,
NDRG4, NEURL4, NFIC, NFIX, NGEF, NISCH, NPIPA1, NPTX1, NPTXR, NRGN, NRXN2, NXPH3, NYAP1, PACS1, PACS2, PACSIN1, PANX2, PCDHGC5, PDE4A, PDZD4, PHF1, PHF24, PHYHIP, PI4KA, PIP5K1C,
PITPNM1, PITPNM3, PKD1, PLEKHB1, PLEKHM2, PLPPR2, PNMA8B, PNPLA6, PPFIA4, PPP1R12C, PPP1R9B, PPP2R2C, PPP2R5B, PPP3R1, PPP6R1, PRKACA, PRKAR1B, PRKCZ, PRR12, PRRC2A, PSD, PTGDS, PTK2B, PTPN23, RAB11FIP4,
RAB3A, RAB5B, RAB6B, RALGDS, RAP1GAP, RARA, RASGRF1, RERE, REXO1, RIMS3, RIPOR1, RNPEPL1, RP5-1187M17.10, RPH3A, RUNDC3A, RUSC2, SBF1, SCAF1, SCAMP5, SCN1B, SCN2B, SEPTIN4, SEPTIN5, SEPTIN8, SF1,
SGSM2, SH2B1, SH3BP5L, SH3GLB2, SIN3B, SIRPA, SKI, SLC12A5, SLC17A7, SLC22A17, SLC25A22, SLC25A23, SLC6A17, SLC6A7, SLC8A2, SLC9A1, SNAP25, SNCB, SNPH, SNRNP70, SORBS3, SPOCK2, SPRYD3, SPTAN1, SPTBN2,
SPTBN4, SRRM2, STMN3, STX1A, STX1B, STXBP1, SUN2, SV2B, SYN1, SYN2, SYNGAP1, SYNGR1, SYP, TAOK2, TEF, TESK1, TFE3, THRA, TLE5, TMEM151B, TMEM259, TMEM59L, TMEM63B, TNFSF12, TNK2,
TOLLIP, TOM1L2, TP53INP2, TPCN1, TPPP, TSC22D4, TUBB4A, ULK1, UNC5A, USF2, VAMP1, VAMP2, VSNL1, WBP2, WDTC1, YPEL3, ZBTB4, ZBTB47, ZC3H7B, ZDHHC8, ZER1, ZFYVE28, ZMIZ2, ZNF865
